Organism: Rattus norvegicus
Source: miEAA, miRWalk GO mature

microRNAs (5):
- rno-miR-214-3p
- rno-miR-221-3p
- rno-miR-222-3p
- rno-miR-223-3p
- rno-miR-494-3p

microRNA set: GO0071236 cellular response to antibiotic
